# fc receptor complex

Organism: Homo sapiens
Source: Harmonizome dataset COMPARTMENTS Text-mining Protein Localization Evidence Scores
Set type: cellular component
Association: protein-cellular component associations from automated text-mining of biomedical literature
Measurement: association by text-mining

A protein complex composed of a subunit or subunits capable of binding the Fc portion of an immunoglobulin with additional signaling components. The complex functions as a receptor for immunoglobulin. (Gene Ontology, GO_0032997)

Genes (71):
LAT2 LYN LAT SYK FCER1G GAB2 FCAR FCGR2B IGHE CMA1 CLEC11A FCGR1A LAD1 SLC30A5 CCL1 CD207 LCP2 PDE4B FABP5 FCER1A FCGR3A PLCG1 CCL7 INPP5D IL4
CD79A CCL22 FCER2 CRKL KITLG CCL17 CCR6 FCGR2A ITK TYROBP CD79B SFTPD PLCG2 GRB2 HNMT PIK3CG CCL20 RAB5A FYN FCGRT PTPN11 CCL4 ARHGEF1 CCL13 KLRK1
IL5 THY1 CDK6 CRK SRC MRC1 PIGA ITPR3 CD276 PLA2G4A CTSG ITGAL CR1 PPBP BIK ITGAM AHR TLR2 CRP PTGS2 PTGS1
